# histone crotonyltransferase activity (GO:0140068)

Organism: Homo sapiens
Source: miEAA, GO Annotations indirect mature

microRNAs (54):
hsa-miR-194-5p, hsa-miR-6885-3p, hsa-miR-595, hsa-miR-328-5p, hsa-miR-1296-3p, hsa-miR-574-5p, hsa-miR-181d-5p, hsa-miR-181b-5p, hsa-miR-30c-5p, hsa-miR-4465, hsa-let-7b-5p, hsa-miR-4758-5p, hsa-miR-25-3p, hsa-miR-26a-5p, hsa-miR-4433b-3p, hsa-miR-4481, hsa-miR-129-5p, hsa-miR-4428, hsa-miR-150-5p, hsa-miR-574-3p, hsa-miR-1238-5p, hsa-miR-6795-5p, hsa-miR-6885-5p, hsa-miR-374a-5p, hsa-miR-429,
hsa-miR-4745-5p, hsa-miR-3173-3p, hsa-miR-140-5p, hsa-miR-130b-5p, hsa-miR-498-5p, hsa-miR-30a-3p, hsa-miR-6835-5p, hsa-miR-92a-3p, hsa-miR-7109-5p, hsa-miR-1305, hsa-miR-4472, hsa-miR-193b-3p, hsa-miR-4447, hsa-miR-615-3p, hsa-miR-200c-3p, hsa-miR-1297, hsa-miR-6867-5p, hsa-miR-6841-5p, hsa-miR-200b-3p, hsa-miR-6755-5p, hsa-miR-6891-5p, hsa-miR-26b-5p, hsa-miR-555, hsa-miR-149-5p, hsa-miR-6818-5p,
hsa-miR-182-5p, hsa-miR-6887-5p, hsa-miR-23b-3p, hsa-miR-9-5p
